Organism: Macaca mulatta
Source: Gene Ontology annotations
Aspect: molecular function
Evidence codes: IBA biological aspect of ancestor; IEA electronic annotation

Genes annotated directly (2):
- MCM2 (minichromosome maintenance complex component 2): contributes to, IBA
- MCM5 (minichromosome maintenance complex component 5): contributes to, IBA

Genes annotated directly: enables, IEA (7):
HFM1, XRCC5, XRCC6, MCM8, HELQ, NAV2, MCM9

Genes annotated directly: enables, IEA; IBA (5):
ASCC3, ERCC3, FANCM, FBH1, RECQL5

Genes annotated directly: enables, IBA; IEA (4):
- BLM
- DHX9
- RECQL
- WRN

Further genes annotated to more specific terms (1):
MCM6

GO term: 3'-5' DNA helicase activity
Unwinding a DNA helix in the direction 5' to 3', driven by ATP hydrolysis.
Identifier: GO:0043138
Synonyms: 3' to 5' DNA helicase activity; ATP-dependent 3' to 5' DNA helicase activity; ATP-dependent 3'-5' DNA helicase activity
Parent terms: is a DNA helicase activity
Child terms with annotated genes: single-stranded 3'-5' DNA helicase activity (3)
